positive regulation of translation in response to endoplasmic reticulum stress
Gallus gallus, Gene Ontology annotations

Any process that activates, or increases the frequency, rate or extent of translation as a result of endoplasmic reticulum stress.

Identifier: GO:0036493
Synonyms: positive regulation of translation in response to ER stress
Parent terms: is a positive regulation of translation in response to stress; is a regulation of translation in response to endoplasmic reticulum stress
Child terms with annotated genes: positive regulation of translation initiation in response to endoplasmic reticulum stress (1)
Aspect: biological process
Evidence codes: IBA biological aspect of ancestor; IEA electronic annotation

Genes annotated directly (2):
- EIF4G1 (eukaryotic translation initiation factor 4 gamma 1): involved in, IEA
- NCK1 (NCK adaptor protein 1): involved in, IBA; IEA

Further genes annotated to more specific terms (1):
- DNAJC3 (DnaJ heat shock protein family (Hsp40) member C3)
